# notochord formation (GO:0014028)

Organism: Danio rerio
Source: FishEnrichr library GO Biological Process GeneRIF Predicted zscore
Set type: genes predicted for the term from their co-expression with genes already linked to it

Genes (77):
ackr3b, adgra2, ajuba, akt2, amotl2a, boc, cav1, ccdc80, cd2ap, cdh5, cdon, cemip2, col12a1a, col12a1b, col18a1a, col1a1b, creb3l2, dkc1, dlx3b, dusp6, dvl2, ehd1b, ephb4a, ephb4b, erbb2,
etv4, fbl, fbn3, fermt2, fn1a, foxc1b, frem1b, gli2a, gpc4, grhl1, hmcn2, hspg2, id1, il6st, inppl1a, ism1, itga5, itgb1a, jupa, klf6a, krt8, lamb1a, ltbp3, lum, mmp14b,
mmp15b, mmp2, myh10, myo1cb, net1, pard6gb, piezo1, plod1a, plxnb2a.1, ppp2r3a, prdm5, rock2a, ror2, sdc2, sfrp1a, slc43a1a, smo, sulf1, tfap2c, tgfb3, tp53bp2a, tp63, trpv4, vclb, wls,
wnt5b, ybx1
